Organism: Mus musculus
Source: miEAA, miRTarBase mature

microRNAs (10):
- mmu-miR-129-5p
- mmu-miR-22-3p
- mmu-miR-3066-5p
- mmu-miR-3079-5p
- mmu-miR-3097-3p
- mmu-miR-3473d
- mmu-miR-434-3p
- mmu-miR-453
- mmu-miR-674-5p
- mmu-miR-717

microRNA set: Zfp935
